# Knee Osteoarthritis

Organism: Homo sapiens
Source: miEAA, HMDD precursor

microRNAs (1):
- hsa-mir-223
